Gene list: ELAVL2
Species: Homo sapiens
Database: Harmonizome dataset Pathway Commons Protein-Protein Interactions
Description: ELAV like neuron-specific RNA binding protein 2. The protein encoded by this gene is a neural-specific RNA-binding protein that is known to bind to several 3' UTRs, including its own and also that of FOS and ID. The encoded protein may recognize a GAAA motif in the RNA. Three transcript variants encoding two different isoforms have been found for this gene. [provided by RefSeq, Jan 2010] (NCBI Entrez Gene Database, 1993)
Link: http://www.ncbi.nlm.nih.gov/gene/1993
Set type: interacting protein
Association: protein-protein associations from low-throughput or high-throughput protein-protein interaction data
Measurement: association by data aggregation

Genes (13):
- UBC (ubiquitin C)
- ELAVL4 (ELAV like RNA binding protein 4)
- BMI1 (BMI1 proto-oncogene, polycomb ring finger)
- CAND1 (cullin associated and neddylation dissociated 1)
- HOXC9 (homeobox C9)
- HNRNPAB (heterogeneous nuclear ribonucleoprotein A/B)
- ELAVL3 (ELAV like RNA binding protein 3)
- CUL3 (cullin 3)
- LIN28B (lin-28 RNA binding posttranscriptional regulator B)
- TARDBP (TAR DNA binding protein)
- RBFOX2 (RNA binding fox-1 homolog 2)
- NR2E3 (nuclear receptor subfamily 2 group E member 3)
- CDK2 (cyclin dependent kinase 2)
